Organism: Homo sapiens
Source: Enrichr library DisGeNET
Set type: genes associated with a disease
Resource: https://www.disgenet.org

Genes (25):
- LBR (lamin B receptor)
- GTF2E2 (general transcription factor IIE subunit 2)
- TP53 (tumor protein p53)
- SREBF1 (sterol regulatory element binding transcription factor 1)
- GTF2H3 (general transcription factor IIH subunit 3)
- SIRT1 (sirtuin 1)
- HNF1B (HNF1 homeobox B)
- NR1H2 (nuclear receptor subfamily 1 group H member 2)
- MPLKIP (M-phase specific PLK1 interacting protein)
- GTF2H2 (general transcription factor IIH subunit 2)
- CAT (catalase)
- GTF2H4 (general transcription factor IIH subunit 4)
- RNF113A (ring finger protein 113A)
- GTF2H1 (general transcription factor IIH subunit 1)
- GTF2E1 (general transcription factor IIE subunit 1)
- GTF2H5 (general transcription factor IIH subunit 5)
- MMP1 (matrix metallopeptidase 1)
- ERCC3 (ERCC excision repair 3, TFIIH core complex helicase subunit)
- CHEK1 (checkpoint kinase 1)
- XPC (XPC complex subunit, DNA damage recognition and repair factor)
- ERCC2 (ERCC excision repair 2, TFIIH core complex helicase subunit)
- PPARGC1A (PPARG coactivator 1 alpha)
- COL6A1 (collagen type VI alpha 1 chain)
- ICAM1 (intercellular adhesion molecule 1)
- HSP90B2P (heat shock protein 90 beta family member 2, pseudogene)

Set: Trichothiodystrophy Syndromes
